Gene list: regulation of protein metabolic process (GO:0051246)
Species: Caenorhabditis elegans
Database: WormEnrichr library GO Biological Process AutoRIF
Set type: genes linked to the term through PubMed papers that mention both

Genes (79):
aak-2, act-2, age-1, akt-1, alkb-8, anmt-1, bli-1, catp-6, ceh-18, clec-160, cnc-2, daf-14, daf-15, daf-16, daf-2, daf-28, daf-3, daf-5, daf-7, daf-8, dat-1, djr-1.1, dlk-1, dop-1, egl-43,
egl-45, elt-2, flr-4, gld-1, glh-1, glo-3, hbl-1, hlh-30, hsp-16.2, htp-3, hus-1, idhg-1, ifb-1, ifg-1, ins-1, ins-17, ins-18, ins-4, ins-6, ins-7, ist-1, lag-2, lig-4, lin-3, lin-41,
mec-4, mek-1, mes-1, mev-1, mlt-7, nhr-1, nhr-25, nhr-67, nhr-8, nlp-30, nprl-2, pdr-1, puf-8, rho-1, rict-1, rpt-6, set-1, set-16, set-2, sgo-1, skn-1, smc-3, smo-1, sod-3, ssu-1,
sup-26, ulp-1, unc-13, unc-3
